GO term: chlamydospore formation
Species: Candida albicans SC5314
Database: Gene Ontology annotations
Description: The process whose specific outcome is the progression of the chlamydospore over time, from its formation to the mature structure. A chlamydospores is a mitotic (asexual) one-celled spore, produced primarily for survival, not dispersal, originating endogenously and singly within part of a pre-existing cell and possessing an inner secondary and often thickened cell wall. An example of this is found in Candida albicans.
Identifier: GO:0001410
Synonyms: chlamydospore development
Parent terms: is a asexual sporulation resulting in formation of a cellular spore; is a cell development
Aspect: biological process
Evidence codes: IGI genetic interaction; IMP mutant phenotype

Genes annotated directly (19):
- BMH1 (14-3-3 family protein): acts upstream of or within, IMP PMID:15549319; IMP PMID:15184577
- CDC10 (septin): acts upstream of or within, IMP PMID:16002645
- CDC11 (septin): acts upstream of or within, IMP PMID:16002645
- CLA4 (serine/threonine protein kinase): acts upstream of or within, IMP PMID:16002645
- CST20 (mitogen-activated protein kinase kinase kinase kinase): acts upstream of or within, IGI with CGD:CAL0002931 PMID:16467475; IMP PMID:16467475
- DIT2 (putative cytochrome): acts upstream of or within, IMP PMID:18663031
- EFG1 (KilA-N domain-containing central transcriptional regulator EFG1): acts upstream of or within, IGI with CGD:CAL0002931 PMID:16467475; IMP PMID:10496941
- GOA1 (Goa1p): acts upstream of or within, IMP PMID:19717740
- HOG1 (mitogen-activated protein kinase): acts upstream of or within, IMP PMID:12684384; IMP PMID:16467475; IGI with CGD:CAL0005436, CGD:CAL0005777, CGD:CAL0000217, CGD:CAL0000906 PMID:16467475
- ISW2 (DNA translocase): acts upstream of or within, IMP PMID:27727302; IMP PMID:14663094
- MDS3 (Mds3p): acts upstream of or within, IMP PMID:14663094
- NRG1 (Nrg1p): acts upstream of or within, IMP PMID:15659176
- OLE1 (stearoyl-CoA 9-desaturase): acts upstream of or within, IMP PMID:15184585
- PEP7 (Pep7p): acts upstream of or within, IMP PMID:17005990
- RIM101 (alkaline-responsive transcriptional regulator): acts upstream of or within, IMP PMID:14663094
- RIM13 (Rim13p): acts upstream of or within, IMP PMID:14663094
- SCH9 (serine/threonine protein kinase): acts upstream of or within, IMP PMID:14663094
- SUV3 (ATP-dependent RNA helicase): acts upstream of or within, IMP PMID:14663094
- VPS11 (tethering complex subunit): acts upstream of or within, IMP PMID:16215175
